Organism: Homo sapiens
Source: Harmonizome dataset Guide to Pharmacology Protein Ligands of Receptors
Set type: ligand (protein)
Association: receptor-ligand (protein) associations by expert curation
Measurement: association by literature curation

Genes (3):
TACR3, TACR1, TACR2

Gene set: TAC3
tachykinin 3. This gene encodes a member of the tachykinin family of secreted neuropeptides. The encoded protein is primarily expressed in the central and peripheral nervous system and functions as a neurotransmitter. This protein is the ligand for the neurokinin-3 receptor. This protein is also expressed in the outer syncytiotrophoblast of the placenta and may be associated with pregnancy-induced hypertension and pre-eclampsia. Mutations in this gene are associated with normosmic hypogonadotropic hypogonadism. Alternate splicing results in multiple transcript variants. [provided by RefSeq, May 2010] (NCBI Entrez Gene Database, 6866)
Link: http://www.guidetopharmacology.org/GRAC/LigandDisplayForward?ligandId=6866
